Gene list: Transglutaminase, N-terminal
Species: Homo sapiens
Database: Harmonizome dataset InterPro Predicted Protein Domain Annotations
Link: https://www.ebi.ac.uk/interpro/entry/IPR001102
Set type: protein domain
Association: protein-protein domain associations by sequence similarity to domain signatures
Measurement: association by computational motif search

Genes (9):
- EPB42 (erythrocyte membrane protein band 4.2)
- F13A1 (coagulation factor XIII A chain)
- TGM1 (transglutaminase 1)
- TGM2 (transglutaminase 2)
- TGM3 (transglutaminase 3)
- TGM4 (transglutaminase 4)
- TGM5 (transglutaminase 5)
- TGM6 (transglutaminase 6)
- TGM7 (transglutaminase 7)
